Structure: muscle cell of abdominal 1 ventral acute muscle 3
Species: Drosophila melanogaster
Database: Alliance of Genome Resources curated wild-type expression
Description: Any muscle cell (FBbt:00005074) that is part of some abdominal 1 ventral acute muscle 3 (FBbt:00058469).
Identifier: FBbt:00000646
Synonyms: A1 VA3 cell
Parent terms: is a muscle cell of ventral acute muscle 3; is a abdominal 1 ventral acute muscle cell; part of abdominal 1 ventral acute muscle 3

Genes expressed here (2):
- ap (apterous): (embryonic stage, in situ reporter) PMID:1524829
- Con (Connectin): (embryonic stage, RNA in situ) PMID:1505024; (embryonic stage, immunohistochemistry) PMID:1505024
